central sleep apnea
Xenopus tropicalis, Alliance of Genome Resources disease annotations

A sleep apnea that is characterized by a malfunction of the basic neurological controls for breathing rate and the failure to give the signal to inhale, causing the individual to miss one or more cycles of breathing.

Identifier: DOID:9220
Synonyms: central alveolar hypoventilation; central alveolar hypoventilations; Central Alveolar Hypoventilation Syndrome; Central Apnea; central apneas; Central Sleep Apneas
Parent terms: is a sleep apnea
Child terms with annotated genes: congenital central hypoventilation syndrome (5)
Evidence codes: IEA electronic annotation

Associated genes (4):
- LOC116411693 (tachykinin-like peptide): implicated via orthology, IEA based on Tac1 (Rno)
- nos3 (nitric oxide synthase 3): marker via orthology, IEA based on NOS3 (Hsa)
- tac1 (tachykinin precursor 1): implicated via orthology, IEA based on Tac1 (Rno)
- tacr1 (tachykinin receptor 1): implicated via orthology, IEA based on Tacr1 (Rno)

Further genes annotated to more specific terms (5):
- lbx1 (ladybird homeobox 1)
- bdnf (brain-derived neurotrophic factor)
- tlx3 (T cell leukemia homeobox 3)
- myo1h (myosin IH)
- phox2b (paired like homeobox 2B)
